Organism: Homo sapiens
Source: miEAA, GO Annotations indirect mature

microRNAs (18):
hsa-miR-155-5p, hsa-miR-30a-5p, hsa-miR-125b-5p, hsa-miR-181b-5p, hsa-miR-93-5p, hsa-miR-143-3p, hsa-miR-98-5p, hsa-miR-125a-5p, hsa-let-7b-5p, hsa-miR-615-3p, hsa-miR-199a-5p, hsa-miR-10a-5p, hsa-miR-99b-5p, hsa-miR-1296-5p, hsa-miR-10b-5p, hsa-miR-23b-3p, hsa-miR-484, hsa-miR-375-3p

microRNA set: hexokinase activity (GO:0004396)
